SP140 (SP140 nuclear body protein)
Homo sapiens, ChEA3, ARCHS4 co-expression library

Content: the 300 genes whose expression follows the factor's most closely across public RNA-seq samples

Co-expressed genes (300):
HCLS1, LCP1, TRIM22, CD53, WIPF1, CD37, PTPRC, DOCK2, CARD11, CD48, CYTH1, ARHGAP30, DOCK8, CORO1A, B2M, BLK, TAP1, MS4A1, HLA-E, GVINP1, FNBP1, PTPN6, AKNA, FCMR, CYTIP,
CD79A, RAC2, ARHGAP25, RASSF5, SASH3, STK4, MYO1G, TRANK1, LSP1, SP110, SMCHD1, LCP2, GPSM3, FYB1, EVI2B, ARHGAP45, LAPTM5, HLA-DOB, CSK, ACAP1, IKZF1, STK10, PIK3CD, CCDC88B, TBC1D10C,
PTK2B, SAMD9L, IL2RG, HLA-A, TRAF3IP3, MOB3A, LIMD2, APBB1IP, BTN3A1, GIMAP4, PCED1B, INPP5D, CD19, SMAP2, FCRLA, MX2, PSD4, PSMB9, TAGAP, P2RY10, ADGRE5, PTPRCAP, PPP1R16B, CD22, IL16,
CLEC17A, RASAL3, WAS, CD3E, ETS1, ARHGEF1, DOCK10, IL4R, GMIP, HLA-B, RCSD1, CYTH4, STAT6, DEF6, FMNL1, TMC6, ISG20, LYN, CD247, PARP14, SEMA4D, ITGAL, TMC8, GBP2, PSMB8,
ARHGDIB, SP100, IRF2, FGD3, FCRL1, HVCN1, PARVG, P2RX5, NLRC5, SP140L, WDFY4, SELPLG, NCF1C, ALOX5, GBP5, LY75, CCDC69, EPSTI1, AOAH, MAP4K1, DENND1C, OAS2, P2RY8, TRAC, CIITA,
IRF9, TFEB, LPXN, RASGRP2, IL10RA, SSH2, CCDC88C, NCF1, RHOH, TAP2, TNFRSF1B, GMFG, JAML, GPR15, ICAM3, SEPTIN1, RESF1, BTN3A3, CYLD, ELF1, IFI16, NCKAP1L, RIPOR2, NCF1B, IRF1,
TNFRSF13B, STK17B, SELL, ANKRD44, CD79B, DPEP2, MBNL1, TMEM154, SLAMF6, FCER2, PPP1R18, TXNIP, FGD2, ZBP1, RNF149, MNDA, NLRC3, BANK1, SIPA1, HLA-DMB, CLEC2D, PRKD2, JAK3, STAT1, HLA-DQB1,
OAS1, PLEKHA2, BCL2, HLA-C, TNFRSF14, ARHGAP4, CARMIL2, CFLAR, HLA-DOA, APOBEC3G, KIAA0040, PIM2, THEMIS2, SH2D2A, CD52, S1PR4, DENND2D, RASSF3, NCF2, ADAM8, MYO1F, RNF213, CD5, DDX60L, CLECL1,
MX1, SHKBP1, LITAF, PARP10, RNF166, SLFN5, RASSF2, FGR, ITGB2, TRIM38, ENTPD1, PSMB10, HCK, RIN3, SEPTIN6, RPS6KA1, CASP1, APOBEC3D, FAM78A, CDC42SE2, IRAG2, LRRK2, TMEM131L, XAF1, LY9,
IL21R, KLF2, IFI44L, VAV1, ARPC2, TNFAIP8, SIT1, BIN2, SYK, TLR1, SH3BP1, CTSS, TLR6, CD7, HLA-H, ZAP70, PSME1, PSTPIP1, SNX20, FCRL3, HLA-DPB1, ARHGAP15, APOBEC3A, GPR65, FLI1,
ARRB2, SLAMF1, NIBAN3, RUBCNL, MCOLN2, APOL6, RFTN1, AKAP13, NKG7, IL7R, EVL, SUN2, ABCA7, CASP4, DENND3, LGALS9, IRF7, FFAR2, LILRB1, GRK2, DOK3, SLA, GRK6, SH3KBP1, CYBA,
PLCB2, ITGA4, LAT, RHOG, HLA-DPA1, BTK, SORL1, ATM, CD27, UBA7, ITSN2, IL2RB, MBD2, PVRIG, ZBTB32, BLNK, IFI35, CD96, CD2, APOL3, EFHD2, GIMAP8, PREX1, VNN2, ARHGAP27
